Organism: Homo sapiens
Source: DIANA-TarBase v9 (part 2 of 3)

Targets supported by HITS-CLIP, continued:
MUL1, MVD, MYADM, MYBL2, MYC, MYCBP, MYCN, MYEF2, MYH10, MYH11, MYH6, MYH7, MYH9, MYL12B, MYLK, MYLK2, MYO18A, MYO1B, MYO5C, MYO6, MYOM1, MYOM2, MYOM3, MYRF, MYRIP,
MYSM1, MYZAP, N4BP2, N4BP2L1, NAA15, NAA25, NAA35, NAAA, NAB1, NACAD, NADSYN1, NALCN, NALF1, NAMPT, NANOS1, NANP, NANS, NAP1L3, NAP1L4, NAP1L5, NARS2, NAT10, NAT14, NAT16, NAT9,
NAV1, NAV2, NAXD, NBAS, NBEA, NBPF19, NBR1, NCAM1, NCAM2, NCAN, NCAPG, NCAPH, NCBP1, NCDN, NCKAP5, NCKIPSD, NCOA1, NCOA2, NCOA4, NCOA5, NCOA6, NCOR1, NCR3LG1, NCS1, NDC1,
NDFIP1, NDN, NDNF, NDRG2, NDRG3, NDRG4, NDST2, NDST3, NDUFA1, NDUFA13, NDUFA5, NDUFA7, NDUFA8, NDUFA9, NDUFAF2, NDUFAF5, NDUFB11, NDUFB2, NDUFB4, NDUFB5, NDUFB6, NDUFB9, NDUFS1, NDUFS5, NDUFV1,
NDUFV2, NEB, NECAB1, NECAP1, NECTIN4, NEFL, NEFM, NEGR1, NEIL1, NEIL3, NEK10, NEK11, NEK6, NELFE, NELL2, NEMP1, NEO1, NET1, NETO1, NEURL1, NEURL1B, NEUROD6, NEXMIF, NEXN, NFASC,
NFIL3, NFKB1, NFKBIZ, NFS1, NFYB, NGDN, NGEF, NGF, NGLY1, NHS, NHSL2, NIM1K, NINJ2, NIPA2, NIPAL2, NIPAL3, NIPSNAP2, NIPSNAP3A, NISCH, NIT1, NKD1, NKRF, NKX2-2, NKX3-1, NKX3-2,
NKX6-1, NLGN1, NLGN3, NLGN4X, NLGN4Y, NLRP1, NLRP3, NME1, NME9, NMI, NMNAT1, NMNAT2, NMRK1, NMT2, NNAT, NOC3L, NOD1, NOL4, NOL6, NOL8, NOLC1, NOM1, NOMO2, NOMO3, NOP58,
NOP9, NOS1, NOTCH2, NOTCH2NLC, NOTCH3, NOTCH4, NOVA1, NOVA2, NPAS3, NPEPL1, NPR1, NPTN, NPTXR, NQO1, NR1D1, NR2E1, NR2F1, NR3C1, NR4A3, NRAP, NRARP, NRBF2, NRCAM, NRDC, NRDE2,
NREP, NRG3, NRGN, NRP1, NRXN1, NRXN2, NSDHL, NSF, NSMCE3, NSUN2, NSUN5, NSUN7, NT5C1A, NT5DC1, NT5M, NTAN1, NTHL1, NTM, NTN1, NTN4, NTNG2, NTRK3, NTSR2, NUAK1, NUAK2,
NUDC, NUDCD3, NUDT10, NUDT19, NUDT2, NUDT6, NUF2, NUMBL, NUP133, NUP155, NUP188, NUP43, NUP50, NUP85, NUP93, NUP98, NUS1, NXF1, NXN, NYAP2, OAZ1, OAZ2, OAZ3, OBI1, OCIAD1,
OCRL, ODC1, ODF2, OGFOD3, OGFRL1, OGT, OIT3, OLA1, OLFM2, OLFM3, OLFML2A, OLFML2B, OLIG1, OPA1, OPALIN, OPCML, OPHN1, OPRK1, ORC2, ORC3, ORC4, ORC5, ORMDL1, OSBPL10, OSBPL3,
OSBPL8, OSBPL9, OSER1, OSGEPL1, OSM, OSMR, OST4, OSTC, OSTF1, OSTM1, OTUB1, OTUD3, OTUD7A, OTULIN, OXCT1, OXSR1, P2RX4, P2RX7, P2RY13, P2RY14, P2RY6, P3R3URF-PIK3R3, P4HA1, P4HB, PABPC1L2B,
PABPC4L, PACS2, PACSIN1, PADI2, PAF1, PAFAH2, PAGR1, PAIP2B, PAK1, PAK3, PAK5, PALB2, PALMD, PALS1, PALS2, PAN3, PANK1, PAOX, PAPPA, PAPPA2, PAPSS1, PAPSS2, PAQR3, PAQR5, PAQR6,
PAQR8, PAQR9, PARD3, PARG, PARM1, PARN, PARP12, PARP6, PARVA, PATJ, PBDC1, PBK, PBX1, PCDH1, PCDH11X, PCDH17, PCDH18, PCDH19, PCDH8, PCDH9, PCDHA1, PCDHA10, PCDHA11, PCDHA12, PCDHA13,
PCDHA2, PCDHA3, PCDHA4, PCDHA5, PCDHA6, PCDHA7, PCDHA8, PCDHAC1, PCDHAC2, PCDHB10, PCDHB11, PCDHB9, PCDHGA1, PCDHGA10, PCDHGA11, PCDHGA12, PCDHGA2, PCDHGA3, PCDHGA4, PCDHGA5, PCDHGA6, PCDHGA7, PCDHGA8, PCDHGA9, PCDHGB1,
PCDHGB2, PCDHGB3, PCDHGB4, PCDHGB5, PCDHGB6, PCDHGB7, PCDHGC3, PCDHGC4, PCDHGC5, PCED1A, PCF11, PCGF5, PCIF1, PCLO, PCM1, PCMT1, PCNA, PCNP, PCNT, PCNX2, PCNX4, PCOLCE, PCOLCE2, PCSK1, PCSK2,
PCSK9, PCYOX1, PCYOX1L, PCYT1B, PDCD11, PDCD4, PDCD5, PDCD6-AHRR, PDCD6IP, PDE1A, PDE1B, PDE1C, PDE2A, PDE3A, PDE4D, PDE5A, PDE6B, PDE7B, PDE8B, PDF, PDGFC, PDGFRB, PDHA1, PDHB, PDHX,
PDIA5, PDK1, PDK2, PDK4, PDLIM5, PDS5B, PDXK, PDXP, PDZD2, PDZD8, PDZRN3, PEAK1, PEAR1, PEBP1, PECAM1, PECR, PEDS1, PEDS1-UBE2V1, PEG3, PELI1, PELI2, PELI3, PELP1, PER2, PES1,
PEX1, PEX10, PEX11B, PEX19, PEX3, PEX5, PFDN5, PFKM, PGAM4, PGAP2, PGAP4, PGBD1, PGBD4, PGBD5, PGGHG, PGK2, PGLS, PGM1, PGM2, PGM3, PGM5, PGP, PGR, PGRMC1, PHACTR1,
PHACTR3, PHAX, PHB1, PHC2, PHF19, PHF20L1, PHF21A, PHF21B, PHF24, PHF3, PHF5A, PHF6, PHGDH, PHKA1, PHKG2, PHLDA1, PHLDB2, PHRF1, PHYHD1, PHYHIP, PHYHIPL, PI15, PI4K2A, PI4K2B, PI4KA,
PIAS1, PIAS3, PIERCE1, PIGB, PIGBOS1, PIGK, PIGQ, PIGR, PIGV, PIGX, PIGY, PIGZ, PIK3C2B, PIK3CB, PIK3IP1, PIK3R2, PIK3R4, PINK1, PIP4P2, PIP5K1A, PIP5K1B, PIR, PITPNB, PITPNC1, PITRM1,
PIWIL4, PJA1, PJA2, PKIB, PKM, PKP1, PKP2, PKP4, PLA2G4A, PLA2R1, PLAAT2, PLAAT3, PLAGL1, PLAT, PLAU, PLBD1, PLBD2, PLCB1, PLCD1, PLCE1, PLCG1, PLCXD3, PLEKHA2, PLEKHA5, PLEKHA6,
PLEKHA7, PLEKHB1, PLEKHF2, PLEKHG2, PLEKHG3, PLEKHG4, PLEKHJ1, PLEKHM2, PLG, PLIN3, PLP1, PLPBP, PLPP1, PLPPR1, PLPPR4, PLS3, PLSCR4, PLXDC1, PLXDC2, PLXNA2, PLXNA4, PLXNB1, PLXNB2, PLXNB3, PLXND1,
PM20D2, PML, PMP2, PMP22, PMPCB, PMS1, PMVK, PNISR, PNMA2, PNMA8A, PNMA8C, PNN, PNPLA3, PNPT1, PNRC1, PNRC2, POC1A, POC1B, POFUT2, POGLUT1, POGLUT2, POGLUT3, POLA1, POLE2, POLH,
POLK, POLR1A, POLR1B, POLR1G, POLR2C, POLR2H, POLR2J, POLR2K, POLR3C, POLR3E, POLR3F, POLR3GL, POMK, POMT1, POP4, PORCN, POSTN, POU3F2, POU3F3, POU5F2, POU6F1, POU6F2, PPA1, PPARG, PPARGC1B,
PPAT, PPFIA2, PPFIBP2, PPIC, PPID, PPIG, PPIH, PPIL1, PPIL3, PPIL4, PPIP5K2, PPM1E, PPM1H, PPM1K, PPME1, PPP1CB, PPP1R13B, PPP1R15A, PPP1R1B, PPP1R2, PPP1R2B, PPP1R3C, PPP1R3E, PPP1R3F, PPP1R9A,
PPP2CA, PPP2CB, PPP2R2B, PPP2R2C, PPP2R2D, PPP2R5A, PPP2R5E, PPP3CB, PPP4R4, PPP5C, PPP6R2, PPRC1, PPTC7, PRAF2, PRAG1, PRDM12, PRDM16, PRDM5, PRDM8, PRDX1, PRDX2, PRDX6, PREB, PRELID3B, PRELP,
PREPL, PREX2, PRICKLE3, PRIM1, PRIMPOL, PRKAA2, PRKAB1, PRKAR1B, PRKAR2A, PRKCD, PRKCE, PRKCI, PRKCSH, PRKG2, PRKRA, PRKX, PRLR, PRMT2IP, PRMT5, PRMT6, PRMT9, PRNP, PRODH, PROS1, PROX1,
PRP4K, PRPF18, PRPF3, PRPF38A, PRPF6, PRPS1, PRR12, PRR15, PRR16, PRR3, PRR5-ARHGAP8, PRRC2A, PRRC2B, PRRC2C, PRRT2, PRRX1, PRSS12, PRTG, PRTN3, PRXL2A, PSAP, PSAT1, PSD3, PSMA1, PSMA5,
PSMA7, PSMB1, PSMC1, PSMC2, PSMC4, PSMC6, PSMD1, PSMD10, PSMD11, PSMD12, PSMD14, PSMD5, PSME4, PSPC1, PSPH, PTAFR, PTBP2, PTBP3, PTCD2, PTCD3, PTCHD1, PTCHD4, PTER, PTGER3, PTGER4,
PTGES3, PTGFR, PTGIS, PTGR1, PTGR2, PTGS2, PTHLH, PTK2, PTPA, PTPN13, PTPN14, PTPN23, PTPN5, PTPN9, PTPRB, PTPRG, PTPRM, PTPRN, PTPRN2, PTPRO, PTPRT, PTPRU, PTPRZ1, PUS1, PUS7L,
PWWP3B, PXDN, PXMP2, PYCARD, PYGO1, PYGO2, QPCTL, QRICH1, QTMAN, R3HCC1L, R3HDM2, R3HDM4, RAB11FIP4, RAB1A, RAB1B, RAB28, RAB2A, RAB31, RAB33B, RAB3B, RAB3C, RAB3IP, RAB40B, RAB6A, RAB6B,
RAB6C, RABGAP1L, RABGGTB, RABL3, RABL6, RAC1, RACGAP1, RAD17, RAD18, RAD50, RAD54L, RAD54L2, RAE1, RAI14, RALA, RALGAPA2, RALGPS1, RALY, RANBP10, RANBP3, RANBP9, RANGRF, RAP2A, RAPGEF1, RAPGEF2,
RAPGEF4, RAPGEF5, RAPGEFL1, RARA, RARS1, RASA2, RASA3, RASD2, RASEF, RASGEF1A, RASGRF1, RASGRP1, RASL11A, RASSF2, RAVER1, RBAK, RBFOX1, RBFOX3, RBIS, RBM14-RBM4, RBM15B, RBM17, RBM18, RBM20, RBM22,
RBM24, RBM25, RBM27-POU4F3, RBM39, RBM4, RBM42, RBM47, RBM5, RBM6, RBM8A, RBMS2, RBMS3, RBPJ, RBPMS, RBX1, RCAN2, RCAN3, RCBTB2, RCC1, RCC1L, RCHY1, RCN2, RDH14, RELA, RELCH,
REPIN1, REPS1, REPS2, RESF1, RET, RETREG1, REXO1, REXO2, RFC2, RFX1, RFX5, RFXAP, RGCC, RGL2, RGPD3, RGPD5, RGPD6, RGS4, RGS5, RGS7, RHBDD1, RHBDL3, RHOBTB1, RHOBTB2, RHOBTB3,
RHOU, RHOV, RIC3, RIC8A, RIGI, RILPL1, RIMKLA, RIMOC1, RIMS1, RIMS2, RIMS4, RIN2, RIOK3, RIOX1, RLF, RMDN1, RMI1, RMP24, RNASE4, RNASET2, RND1, RNF10, RNF11, RNF115, RNF13,
RNF130, RNF138, RNF14, RNF144A, RNF144B, RNF146, RNF150, RNF152, RNF180, RNF181, RNF182, RNF19A, RNF19B, RNF20, RNF40, RNF8, RNFT1, RNFT2, RNMT, RNPC3, RNPEP, RNPS1, ROBO1, ROBO2, ROBO4,
ROCK2, ROMO1, ROR1, RORB, RP2, RPAIN, RPAP2, RPE, RPGRIP1L, RPH3AL, RPIA, RPL10A, RPL12, RPL17, RPL18A, RPL27, RPL29, RPL32, RPL34, RPL36A-HNRNPH2, RPL37, RPL38, RPL4, RPLP0, RPP25L,
RPS10-NUDT3, RPS27A, RPS3, RPS5, RPS6, RPS6KA2, RPS6KA3, RPS6KB1, RPS8, RPUSD1, RPUSD2, RPUSD3, RRAGA, RRAGB, RRAGC, RRAS, RRM1, RRP1, RRP1B, RRP7A, RRP8, RSAD1, RSPH3, RSPO2, RSPO3,
RSPRY1, RSRC2, RTCA, RTF2, RTKN2, RTL8B, RTN1, RTN2, RTN4RL1, RTP4, RTRAF, RTTN, RUBCN, RUMY2, RUNDC1, RUNX1T1, RUVBL1, RWDD2B, RXYLT1, RYR2, RYR3, S100PBP, S1PR3, SACK1G, SACM1L,
SALL2, SAMD4B, SAMHD1, SAMM50, SAMTOR, SAP18, SAP30, SARAF, SARNP, SARS1, SART1, SATB2, SAXO6, SBDS, SBF2, SCAF4, SCAI, SCAPER, SCARB2, SCD5, SCFD1, SCFD2, SCG2, SCHIP1, SCIN,
SCML1, SCN1A, SCN2B, SCN3A, SCN3B, SCN4B, SCN8A, SCN9A, SCOC, SCP2, SCRN1, SCRN3, SCRT1, SCRT2, SCUBE1, SDC2, SDC4, SDHA, SDHC, SDK2, SEC14L1, SEC22A, SEC22B, SEC22C, SEC23IP,
SEC24A, SEC24B, SEC24D, SEC31A, SEC61A2, SEC61B, SEC61G, SECISBP2, SELENOF, SELENOO, SELENOP, SELENOT, SEMA3C, SEMA3D, SEMA3G, SEMA4C, SEMA5A, SEMA6A, SEMA6D, SENP1, SENP2, SENP3-EIF4A1, SENP6, SENP8, SEPHS1,
SEPSECS, SEPTIN10, SEPTIN3, SEPTIN4, SEPTIN7, SEPTIN9, SERAC1, SERF2, SERINC2, SERPINB1, SERPINB2, SERPINB8, SERPINE1, SERPINE2, SERPING1, SERPINH1, SERPINI1, SERTAD1, SESN1, SESTD1, SETBP1, SETD3, SETDB1, SEZ6, SEZ6L,
SF1, SF3A1, SF3A3, SF3B1, SF3B2, SF3B4, SFI1, SFN, SFXN3, SGCB, SGIP1, SGK3, SGMS2, SGO2, SGPP1, SGPP2, SGSM2, SH3BGRL, SH3BGRL2, SH3BP1, SH3BP2, SH3BP4, SH3BP5, SH3D19, SH3GL3,
SH3KBP1, SH3RF3, SH3TC2, SHANK1, SHANK3, SHB, SHC1, SHC4, SHF, SHH, SHISA5, SHISA6, SHPRH, SHQ1, SHROOM2, SHROOM4, SIAE, SIAH1, SIAH3, SIDT1, SIN3B, SIPA1, SIPA1L2, SIPA1L3, SIRT3,
SIRT7, SKA2, SKIC2, SKIC8, SKIDA1, SLAMF7, SLBP, SLC10A6, SLC10A7, SLC12A5, SLC12A6, SLC12A8, SLC15A2, SLC16A2, SLC17A5, SLC18B1, SLC19A2, SLC19A3, SLC1A3, SLC1A4, SLC20A1, SLC20A2, SLC22A15, SLC22A17, SLC22A5,
SLC23A2, SLC24A3, SLC25A10, SLC25A11, SLC25A16, SLC25A22, SLC25A26, SLC25A27, SLC25A3, SLC25A30, SLC25A37, SLC25A4, SLC25A6, SLC26A2, SLC26A6, SLC27A4, SLC29A1, SLC2A1, SLC2A4, SLC2A4RG, SLC30A4, SLC30A5, SLC30A6, SLC30A9, SLC35A3,
SLC35B1, SLC35D2, SLC35E2B, SLC35F3, SLC37A1, SLC37A3, SLC38A11, SLC38A3, SLC38A9, SLC39A10, SLC39A13, SLC39A9, SLC41A1, SLC41A3, SLC43A2, SLC44A1, SLC49A4, SLC4A10, SLC52A2, SLC66A1, SLC68A1, SLC6A11, SLC6A13, SLC6A15, SLC6A17,
SLC6A7, SLC71A2, SLC7A14, SLC7A2, SLC7A8, SLC8A1, SLC8A2, SLC8A3, SLC9A1, SLC9A2, SLC9A7, SLC9A8, SLCO1A2, SLCO2A1, SLCO3A1, SLIT1, SLIT2, SLITRK1, SLITRK2, SLITRK3, SLITRK4, SLITRK5, SLU7, SMAD2, SMAD3,
SMAD9, SMAP1, SMARCA1, SMARCA4, SMARCAD1, SMC3, SMCR8, SMDT1, SMG6, SMIM10L3, SMIM3, SMIM30, SMIM48, SMKR1, SMN1, SMNDC1, SMOC2, SMPD1, SMPD4, SMYD4, SNAP47, SNAP91, SNAPC1, SNAPC2, SND1,
SNPH, SNRNP200, SNRNP27, SNRNP40, SNRNP48, SNRNP70, SNRPD1, SNRPN, SNTG1, SNURF, SNX10, SNX11, SNX12, SNX13, SNX14, SNX18, SNX21, SNX24, SNX25, SNX30, SOAT1, SOCS3, SOCS6, SOCS7, SOD2,
SON, SORBS1, SORBS2, SORCS1, SORCS2, SORD, SOS2, SOX7, SP2, SP6, SP8, SP9, SPACA9, SPAG16, SPARC, SPAST, SPATA20, SPATA32, SPATA6, SPATS2, SPCS2, SPECC1, SPECC1L, SPECC1L-ADORA2A, SPG21,
SPG7, SPICE1, SPIN1, SPIRE1, SPOCK1, SPOCK2, SPOP, SPPL2B, SPPL3, SPRED2, SPRED3, SPRN, SPRY1, SPRY2, SPRYD3, SPRYD4, SPRYD7, SPSB1, SPTB, SPTSSA, SPTY2D1, SRBD1, SRCIN1, SREBF1, SREBF2,
SREK1IP1, SRF, SRFBP1, SRGAP1, SRGAP3, SRP54, SRP9, SRPX, SRRM2, SRSF10, SRSF12, SRSF3, SRSF4, SRSF7, SRSF8, SRXN1, SS18, SS18L1, SSB, SSBP2, SSBP4, SSR3, SSTR1, SSTR2, ST13,
ST18, ST3GAL6, ST6GAL1, ST6GAL2, ST6GALNAC3, ST6GALNAC6-1, ST7L, ST8SIA2, ST8SIA3, ST8SIA4, ST8SIA5, ST8SIA6, STAB1, STAM2, STARD8, STAT4, STC1, STEAP3, STEEP1, STIM2, STIP1, STK17A, STK25, STK26, STK33,
STK36, STK38L, STK4, STMN2, STOM, STON2, STOX1, STRADA, STRBP, STS, STX16, STX16-NPEPL1, STX1A, STX2, STX3, STX6, STX7, STXBP1, STXBP4, STXBP5L, STXBP6, SUB1, SUGP2, SULF1, SUMO1,
SUN1, SUPT20H, SUPT4H1, SUPT6H, SURF4, SUSD1, SUV39H1, SUZ12, SV2A, SV2B, SVEP1, SVIL, SVOP, SWAP70, SYDE1, SYDE2, SYK, SYN1, SYNC, SYNGR3, SYNJ1, SYNM, SYNPO, SYNPO2, SYNPR,
SYT11, SYT13, SYT14, SYT16, SYTL4, TAB3, TADA1, TADA2A, TADA3, TAF13, TAF15, TAF1B, TAF3, TAF4B, TAF5, TAFA1, TAFA2, TAL1, TANGO6, TANK, TAPT1, TARDBP, TARS2, TARS3, TASP1,
TAT, TATDN1, TAX1BP3, TBC1D1, TBC1D10B, TBC1D12, TBC1D19, TBC1D2, TBC1D22B, TBC1D23, TBC1D25, TBC1D32, TBC1D4, TBC1D7, TBCC, TBCCD1, TBCE, TBCK, TBL1X, TBPL1, TBR1, TBX2, TC2N, TCAF1, TCAIM,
TCAP, TCEA1, TCEAL1, TCEAL5, TCEAL7, TCEANC, TCF19, TCF20, TCF25, TCF3, TCFL5, TCP11L1, TCTA, TDP2, TDRD1, TDRD3, TDRKH, TDRP, TEAD1, TEAD3, TECPR1, TECPR2, TEDC1, TEK, TENM2,
TENM3, TENM4, TENT2, TENT5B, TESK1, TESMIN, TEX14, TEX2, TF, TFB2M, TFCP2, TFEB, TFG, TFPI, TFPI2, TFRC, TGFB3, TGFBI, TGFBR3, TGFBRAP1, TGM2, THAP2, THAP6, THAP7, THAP9,
THBD, THBS2, THNSL1, THOC1, THOC2, THOC7, THOP1, THRA, THRB, THSD7A, THSD8, THY1, THYN1, TIA1, TIAM1, TIAM2, TIGD2, TIMCC, TIMELESS, TIMM23, TIMM23B, TIMM23B-AGAP6, TIMM50, TIPE1, TIPRL,
TJP1, TJP3, TLCD4, TLE1, TLE4, TLN2, TLR3, TM2D1, TM2D3, TM4SF18, TM6SF1, TM7SF2, TM7SF3, TM9SF1, TM9SF2, TMC7, TMED1, TMED10, TMED2, TMED3, TMEFF1, TMEM106A, TMEM106B, TMEM108, TMEM116,
TMEM117, TMEM130, TMEM132B, TMEM135, TMEM144, TMEM145, TMEM147, TMEM150A, TMEM150C, TMEM158, TMEM161B, TMEM164, TMEM167B, TMEM178A, TMEM178B, TMEM179B, TMEM185B, TMEM196, TMEM205, TMEM209, TMEM219, TMEM231, TMEM243, TMEM256-PLSCR3, TMEM263,
TMEM265, TMEM268, TMEM271, TMEM278, TMEM35A, TMEM39A, TMEM43, TMEM47, TMEM50A, TMEM51, TMEM60, TMEM62, TMEM63A, TMEM63B, TMEM67, TMLHE, TMOD2, TMT1A, TMUB2, TMX2-CTNND1, TMX4, TNC, TNFAIP2, TNFAIP3, TNFRSF10D,
TNFRSF11B, TNFRSF17, TNFRSF1A, TNFRSF1B, TNFSF13B, TNIK, TNKS, TNNT2, TNR, TNRC18, TNS1, TOGARAM1, TOMM34, TOMM70, TOP2A, TOP2B, TOP3A, TOPBP1, TOR1AIP1, TOR3A, TOX2, TP53BP1, TP53BP2, TP53INP2, TPBG,
TPCN1, TPI1, TPP1, TRAF1, TRAF2, TRAF3, TRAF5, TRAFD1, TRAK1, TRANK1, TRAP1, TRAPPC3, TRAPPC4, TRAPPC5, TRERF1, TRHDE, TRIAP1, TRIB2, TRIL, TRIM23, TRIM36, TRIM39, TRIM44, TRIM54, TRIM56,
TRIM59-IFT80, TRIM6, TRIM63, TRIM7, TRIM71, TRIM9, TRIO, TRIP11, TRIP4, TRIP6, TRIQK, TRIR, TRMT10A, TRMT11, TRMT5, TRMT6, TRMT61A, TRNAU1AP, TRNT1, TRPC1, TRPC5, TRPM7, TRPV6, TSC1, TSC2,
TSHZ1, TSHZ2, TSLIG3B, TSPAN1, TSPAN14, TSPAN15, TSPAN7, TSPAN8, TSPAN9, TSPYL4, TSPYL5, TSSK6, TSTD2, TTBK2, TTC13, TTC19, TTC28, TTC32, TTC33, TTC39A, TTC39C, TTC8, TTLL12, TTLL5, TTLL7,
TTN, TTR, TTYH2, TUB, TUBA1A, TUBA4A, TUBB, TUBB6, TUBD1, TUBE1, TUBG2, TUG1, TULP3, TUT4, TWF2, TWSG1, TXN2, TXNDC17, TYW1, TYW1B, UACA, UAP1, UBA1, UBA2, UBA52,
UBA7, UBAP2, UBASH3B, UBE2D1, UBE2E2, UBE2F-SCLY, UBE2G1, UBE2I, UBE2N, UBE2Q1, UBE2QL1, UBE2V1, UBE2V2, UBE3B, UBE3D, UBE4B, UBL3, UBLCP1, UBOX5, UBQLN1, UBR2, UBR7, UBXN10, UBXN2B, UBXN4,
UCHL1, UCHL5, UCKL1, UFD1, UFSP1, UGGT1, UHRF1, UIMC1, ULK2, ULK4, UNC119, UNC13A, UNC13B, UNC13C, UNC45B, UNC50, UNC5C, UNC5D, UNC79, UNC80, UNC93B1, UNKL, UPF1, UPF2, UPF3B,
UPRT, UQCRB, UQCRC1, UQCRH, UQCRQ, URB1, URM1, UROD, USH2A, USO1, USP13, USP2, USP20, USP24, USP25, USP28, USP30, USP38, USP45, USP47, USP48, USP5, USP51, USP7, USP9Y,
UST, UTP14C, UTP18, UTP25, UTP6, UTS2B, UTY, UVRAG, VAC14, VAMP3, VAMP8, VANGL2, VAPA, VARS1, VASH1, VASN, VAV2, VCAN, VCP, VDAC1, VDAC3, VDR, VIM, VMAC, VMP1,
VPS11, VPS13A, VPS13D, VPS18, VPS26B, VPS29, VPS35, VPS35L, VPS37A, VPS37C, VPS41, VPS4A, VPS53, VPS8, VRK1, VSIR, VSTM2A, VTI1A, VWA2, VWA5A, VWA8, VWC2L, VWF, VXN, WAC,
WAPL, WASF2, WASHC2A, WBP1, WBP11, WBP4, WDPCP, WDR11, WDR13, WDR17, WDR19, WDR20, WDR24, WDR27, WDR31, WDR35, WDR43, WDR45, WDR46, WDR5, WDR54, WDR59, WDR5B, WDR6, WDR62,
WDR7, WDR75, WDR89, WDR90, WDR91, WDSUB1, WDTC1, WFS1, WIF1, WNK3, WNT2B, WNT5A, WNT7A, WRAP73, WRN, WRNIP1, WSB1, WSB2, WWC1, WWC2, WWC3, WWOX, WWP1, WWP2, XAB2,
XKR4, XKR7, XNDC1N, XNDC1N-ZNF705EP-ALG1L9P, XPNPEP1, XPNPEP3, XPO4, XPO5, XPOT, XRN2, XYLT1, YAF2, YAP1, YARS1, YEATS2, YES1, YIF1B, YIPF3, YIPF4, YIPF5, YLPM1, YPEL1, YPEL2, YTHDC2, YTHDF2,
YWHAH, ZBED11, ZBED3, ZBED4, ZBED8, ZBTB1, ZBTB10, ZBTB11, ZBTB16, ZBTB2, ZBTB21, ZBTB35, ZBTB44, ZBTB48, ZBTB7C, ZBTB9, ZC2HC1A, ZC3H11A, ZC3H14, ZC3H15, ZC3H18, ZC3H4, ZC3H7A, ZC3H8, ZC3HAV1,
ZC3HAV1L, ZDBF2, ZDHHC1, ZDHHC11B, ZDHHC13, ZDHHC14, ZDHHC16, ZDHHC18, ZDHHC2, ZDHHC21, ZDHHC7, ZDHHC8, ZEB2, ZFAND5, ZFC3H1, ZFP3, ZFP37, ZFP91-CNTF, ZFPM1, ZFR, ZFY, ZFYVE27, ZGPAT, ZIC2, ZKSCAN8,
ZMAT5, ZMYM1, ZMYM4, ZMYND11, ZMYND19, ZNF14, ZNF141, ZNF142, ZNF146, ZNF17, ZNF184, ZNF234, ZNF25, ZNF251, ZNF254, ZNF276, ZNF277, ZNF280D, ZNF282, ZNF292, ZNF30, ZNF304, ZNF324, ZNF326, ZNF34,
ZNF366, ZNF382, ZNF384, ZNF385D, ZNF407, ZNF430, ZNF431, ZNF438, ZNF441, ZNF460, ZNF462, ZNF468, ZNF48, ZNF486, ZNF493, ZNF506, ZNF507, ZNF512, ZNF516, ZNF521, ZNF528, ZNF534, ZNF543, ZNF562, ZNF568,
ZNF570, ZNF573, ZNF574, ZNF587, ZNF594, ZNF596, ZNF616, ZNF624, ZNF639, ZNF641, ZNF649, ZNF652, ZNF655, ZNF667, ZNF674, ZNF687, ZNF691, ZNF692, ZNF696, ZNF697, ZNF70, ZNF706, ZNF708, ZNF710, ZNF711,
ZNF736, ZNF737, ZNF74, ZNF740, ZNF749, ZNF765, ZNF766, ZNF770, ZNF775, ZNF776, ZNF778, ZNF780A, ZNF780B, ZNF804A, ZNF823, ZNF830, ZNF879, ZNHIT1, ZNHIT6, ZNRF2, ZNRF3, ZPR1, ZRANB1, ZSCAN18, ZSCAN25,
ZSCAN29, ZSWIM3, ZSWIM6, ZUP1, ZYG11A

Targets supported by HITS-CLIP, Luciferase Reporter Assay, PAR-CLIP (2):
- KAT2B (lysine acetyltransferase 2B)
- PURA (purine rich element binding protein A)

Targets supported by HITS-CLIP, Luciferase Reporter Assay, PAR-CLIP, qCLASH (1):
VEGFA

Targets supported by HITS-CLIP, PAR-CLIP (2493):
TMEM131L, CARNMT1, USP8, ADD1, ARCN1, NFAT5, KLHL20, SCAF8, SLC66A3, PDIK1L, STARD3NL, ZHX1, DNAJA1, POFUT1, HMOX2, RPL7L1, TET1, EHD3, PDPR, SLC38A10, LRATD2, CD274, TIPARP, BTG3, HMBOX1,
POLR3G, FCHO2, CGGBP1, HCN4, CHD5, JOSD1, CD44, RB1, ZER1, PRKAR2B, PPP1R11, PDK3, CTNND1, MTLN, RBM28, FNBP1, EIF1B, ABR, GPATCH2L, MADD, MSI2, MANBA, PTPN11, RGS17, PDCD10,
OSBP2, ZNF280B, KANSL1, KIAA2013, VPS13C, ELF2, FN1, GATA2, RAB11B, CCPG1, MRTFB, COA5, TUT7, PIKFYVE, SRP68, PRMT1, TCF7L2, BMAL2, C1QBP, PPM1L, ANXA2, BNC2, GALNT1, VPS54, ACACA,
KLF4, SOCS4, PPP6R3, UBTF, SFXN1, BBS10, BMP2, SASH1, NAA16, GADD45A, PLS1, LRRC8D, POC5, IQGAP2, ECPAS, CDC42SE2, PKN2, ZMYM2, GABPB1, CREB3L2, ZNF609, ETS1, OSBPL2, WDR1, TTC9,
IPO7, RIOX2, DNMBP, LOC128125822, CMTR2, TMEM184C, CREBRF, PROSER1, FBXO31, CYLD, FBXO7, NONO, LRRC59, SPTBN1, VASP, ZC3H12C, COG5, SMARCD1, TNPO2, SFR1, NCAPD2, TLK2, PFAS, TBCD, GOLGA8A,
EP400, CIP2A, ADAM10, POPDC1, PTDSS2, PTPN12, CHIC1, PBX2, BICD2, USP54, GDI1, NT5E, RNF128, IREB2, CSGALNACT1, MLXIP, WDR26, DDX17, MED1, WNK1, SMURF2, DNAJB6, LASP1, ARL6IP6, ZBED6,
FNBP1L, CD59, SLC17A7, BCL2L2, SNX2, LARP4B, SNTB1, EIF4G3, ZFAND6, NPLOC4, PGK1, SOX5, SKP1, KCTD20, EGFR, MAST1, KMT2A, SAMD1, TCF7L1, KARS1, EXOC5, ATM, ORMDL3, SLF1, RSF1,
B4GALT5, SFSWAP, LDB2, SLC44A5, FASTKD5, PREX1, MTCL3, ELL, SEMA4G, PDE7A, SLC7A6, VCPIP1, KMT5B, GINM1, MAP1B, SPTLC2, PSMC3, LINS1, ELOA, PDE10A, STAT5B, CEBPZOS, ALDH7A1, ARNT, SRP72,
SLC25A36, DUSP16, GDI2, PTPN1, BUD13, LHFPL2, BACE2, TRA2A, USP16, CCT4, SCYL2, FASTKD4, RMDN3, NNT, IPPK, PYURF, ERLIN2, KRAS, TMEM50B, LYPD6, HIRA, SLC33A1, WASF3, SIK2, RNF145,
SEPTIN2, DYNLRB1, ZKSCAN2, KIF5C, EPM2AIP1, FITM2, NF1, MPHOSPH10, CNOT12, ATP5PB, MARK1, MYO5A, RBBP5, PIM3, FRS2, SESN3, ESR1, SLC16A1, MBD6, MAML2, PAFAH1B1, MGAT1, TMEM41B, CCAR1, PLD2,
IKZF3, DUSP18, EFTUD2, GDAP1, TBC1D9B, IFNGR1, C18orf54, PPP1R9B, PODXL, HNRNPAB, INTS2, NAP1L1, ZDHHC20, HMCES, FBXO5, TBL2, PIK3CA, PXK, IPO8, HNRNPA0, PRPF4, KLHL2, ID4, SUPT5H, MAPRE1,
UBE2R2, ATP1A1, PRDM2, SLC50A1, CENPU, ACADVL, ANKRD10, RGMB, ZBTB20, FXN, PNMA1, ZCCHC17, LYSMD3, TUBB4B, TPPP, GABBR1, DOCK6, SLC1A2, PFKFB3, SMU1, CWF19L1, KIF3B, FAM117A, SLMAP, KLHL8,
ARHGAP42, DUSP8, CDCA7, BAG2, RALGAPB, RBM26, CEP76, TANC2, EEF2, DNAJC16, AGPAT3, CSNK2A1, PTPN18, HNRNPA2B1, EAPP, CBX1, FUCA2, SIKE1, SHLD3, MTF2, MAP3K14, DYNLT1, DDX39B, ATR, PTPRE,
CDK12, KLHDC10, DNAJB9, FBXO22, CNOT6L, DHX16, E2F7, SLC35A4, VPS13B, C18orf32, RAN, USP22, RCAN1, PTPRD, BCL2, MARK2, YTHDF3, EGLN1, MRPL10, PPIL6, DUSP4, CNOT7, SLC16A14, CDKL5, POM121,
DPP8, EEA1, CDCA2, TRAPPC8, DPY19L3, SSBP3, ACSL4, MYO19, BBX, BCOR, SMG5, CDC50A, PBXIP1, HLCS, TLR10, BTBD10, ZMIZ1, EML4, STAM, ABCC2, CRTC1, OXR1, CNDP2, ZKSCAN5, EHBP1,
ABHD13, PHTF2, OVOL1, MAPK1IP1L, MVP, MEX3C, DDR1, PIK3C3, RTN3, DPYSL2, TNRC6B, TAOK3, UBR1, MBNL1, RBM3, ZC3H7B, SUMO2, PIP4P1, MON1B, POLR3A, TCTN3, RXRB, ZNF611, NBEAL1, STRN4,
CDK14, PGAP1, BCL6, RREB1, PIGM, BECN1, ACAP2, STAG1, SH3PXD2A, RPL5, MYO3A, NIN, SRC, DPY19L1, WARS1, LMBR1, CDK2AP1, RAP2B, FREM3, BRD8, MAEA, PCDH7, SEH1L, RPN1, GEN1,
ERC1, SOCS1, TMEM33, SMARCC1, H2AZ2, DNAAF5, SOX11, UBE2O, NPTX1, MEGF9, NIBAN2, TICRR, ZC3H6, TRA2B, USP37, ENSG00000284292, KLF6, LONP2, ORC6, ESYT2, LCOR, PRSS8, TMBIM4, RNF41, ELAVL1,
BLTP3B, FOXO1, D2HGDH, EP300, SLC25A38, RNF169, ARHGEF18, RABGAP1, TRIM26, SLC2A3, AFG2A, ISG20L2, DCP2, AP5M1, MAP3K5, DHX8, NSL1, CTDSPL, TOLLIP, PRKCB, STARD7, LMBRD1, TCF12, CLDND1, RAB7A,
COMMD8, NSFL1C, CCDC47, TRIM68, NCEH1, MICA, SET, ADIPOR2, TUBGCP3, RUSC1, SLC41A2, DESI2, CYP2U1, CANX, GTF2H1, URB2, RAB11FIP1, SLC39A6, AFF1, USP19, USP3, ZDHHC12, TRIM27, NUMB, DDX46,
CSNK1G3, MAT2B, CAMSAP2, DCUN1D3, AGO3, BRAP, MED13L, RETREG2, SGK1, ERMP1, KANK2, CLIP1, PRKACB, LGALS3, CDYL, ARLN, RAPGEF6, TULP4, JAGN1, GPR180, WASF1, THRAP3, DDX49, ERH, USP53,
ST3GAL1, CXCL8, UBAP2L, TSC22D2, SUSD6, ZNF280C, TRIP12, UBAC2, MCM5, ITGA6, TBX15, LAMTOR5, SP1, JPT2, ZCCHC14, RASGRF2, TKT, SAR1B, PA2G4, SLC25A44, TIMP2, MYO1D, SLC45A4, NUBP1, AP3D1,
BRI3BP, DAAM2, PCNX3, GOLGA1, SELENOK, ETF1, PPP1R37, EIF4A2, MIER2, FAM8A1, ZNF275, GOLT1B, SPATS2L, NUDCD2, RPS14, ZNF484, TRAF6, KAT6A, ZDHHC17, TTC21A, MAP3K4, MARS1, VIRMA, SPRING1, EIF4E3,
UTP20, SLC4A7, YWHAE, ARHGAP11A, SMAD6, TNFRSF21, VPS50, CFH, GMEB2, EOGT, PTCH1, ADO, ARMC1, MGA, IL17RD, SUPT16H, SOBP, THADA, MYL12A, ASH1L, ARIH2, GLE1, TACC1, UBA3, SHROOM3,
ZBTB49, CMIP, AMIGO2, SLC38A1, EZH1, SDCBP, ZNF143, RBBP9, TCEAL4, PRDM6, ZNF597, CCNI, ATG14, ATE1, HPS5, NAGK, SMAD4, POGK, ESYT1, ANKRD29, TES, DNAJB5, FBXO41, XPO6, CMTR1,
CAPN15, NUDT3, MLLT6, PWWP3A, UVSSA, TSPAN13, CHST15, HSPH1, CDS2, SH2B3, MAD2L1BP, METAP2, MAP3K7, RRP15, ADPRS, NEK9, UFSP2, CHD8, MAP3K3, APPL1, MAP4K5, MYL6, SNX33, ENTPD5, ADGRL1,
TTC17, HERC2, XRCC5, DAB2IP, ZNF445, NT5C1B-RDH14, KLF8, PAPOLA, BLTP2, ARHGAP5, FAM168B, ARID1B, CAPRIN2, ABL2, DHX9, RANBP2, UBA6, CTCF, SLC25A24, BFAR, KLHL24, RFX7, CYTH1, ATP2A2, MEGF8,
MAN1C1, EIF3I, E2F2, GPBP1, RSRP1, PSMF1, PCBP1, STK17B, PDGFRA, ODR4, RTN4RL2, ANXA7, MED12L, IFIT1, ILRUN, TET2, PTEN, UBE2E1, LBR, BCL7A, ZZEF1, KDM4B, BNIP2, TUBGCP4, GPATCH3,
IKBKB, APEX2, CDK2, GDAP2, LSM14A, GOLGA7, SEPTIN6, RAP2C, ZHX3, CAMSAP1, ZYG11B, SZT2, UGP2, PTOV1, BCL11A, UNC5B, PLOD1, WBP2, MED13, LPCAT1, C2CD2, APAF1, ATP2B4, TTC14, PPP4R3A,
RSBN1L, ARHGAP35, NCK2, HELZ, PHLPP2, IFNAR2, ELK4, METTL14, GPD2, UBE2B, YPEL5, MSL2, GNA13, CNOT4, ABL1, PPP6R1, GAREM1, NEMF, GOLGB1, FRMD4A, TXNDC12, FLRT3, ANKRD11, ZNF138, KDM6B,
LSM11, ENSG00000254692, KDM5B, KLHDC3, MDH2, FBRS, OGA, TOPORS, MSANTD4, RWDD1, ENTPD4, GPCPD1, GPATCH2, CEP97, ARK2N, ZNF532, PACRGL, CRIM1, RAB8A, TAB1, VANGL1, GNA11, FNIP2, PLAA, PCDHA9,
CRCP, CCNE2, PDGFA, TTC7B, ASCC3, MKX, INTS14, LGR4, ITGA2, BTBD7, SDC1, KCNMA1, LIMK1, MET, PAICS, IFFO2, MAPK7, PWWP2A, CENPE, SLC35B4, ZNF791, ABCA1, GMFB, ATP6V1G1, ZDHHC6,
KBTBD6, QNG1, CNBP, SLC11A2, GYG1, ATP6V1D, KIRREL1, RNF139, TENT5C, PICALM, RORC, LUC7L2, DCTN5, LMTK2, CEP44, SLC36A4, RNF167, KRT8, MIDEAS, PTGFRN, SALL1, SPTAN1, OAS2, RNF44, PPM1A,
TXNRD1, BAX, ENSG00000258674, GUCY1A1, SYNE1, FHIP2B, FLNA, MIER3, HNRNPC, SH2B1, FZD3, HCN1, TUFM, PALLD, GAPVD1, TMEM183A, PSMB6, HECTD1, EPHA2, KEAP1, NCAPG2, KIF13A, AKAP10, GNPDA2, SHISAL1,
CRABP2, PPARA, PSMG2, UBE2J1, RNF4, HNRNPK, MYCBP2, CDC23, SACK1D, PEX5L, HINT3, FEM1B, MMS22L, STT3A, TRUB2, HIPK1, RDH10, STK3, ACAD8, SLC16A7, NCBP2, MAP3K2, ARPC5, SLC24A2, DEK

microRNA: hsa-miR-93-5p
